Organism: Mus musculus
Source: MSigDB 2026.2.Mm, GO cellular component

Members (101):
P3h2, Sgcd, Strit1, Mrln, E2f5, Akap6, Tmem38b, Thbs4, Slc30a7, Cacna1s, Bag5, Trpv1, Cmya5, Hsp90b1, Trdn, Oprk1, Tmem38a, Nfatc1, Sln, Nox4, Camk2d, Itpr1, Pomt1, Jph3, Art1,
Nos1ap, Atp2a3, Jph4, Sar1a, Calr4, Ryr2, Calr, Sri, Itpr2, Akt2, Stim1, Hrc, Nol3, Ccdc78, Atp2a2, Xdh, Syne1, Mef2c, Cacna2d1, Jph1, Flnc, Tmem109, Manf, Srl, Plec,
Slc8a3, Cacnb1, Syne2, Casq1, Klhl41, Hk2, Jsrp1, Itpr3, Ank1, S100a1, Calu, Spock1, Pygm, Car4, Ank3, Gsn, Asph, Jph2, Dtnbp1, Ryr3, H6pd, Camk2g, Pln, Dhrs7c, Akap7,
Mtmr12, Fabp3, Fkbp1a, Rtn2, Col6a1, Hax1, Slc2a4, Gstm7, Habp4, Atp2a1, Irag1, Agl, Casq2, Mb, Dmpk, Reep5, Fkbp1b, Camk2b, Zfas1, Fsd2, Ryr1, Rasd1, Nos1, Oprm1, Thbs1,
Cherp

Set: GOCC_SARCOPLASM
sarcoplasm
Exact source: GO:0016528
